# NOT DISCLOSED

Organism: Homo sapiens
Source: DGIdb

Targets (5):
- HTR3A (5-hydroxytryptamine receptor 3A): TdgClinicalTrial
- HTR3B (5-hydroxytryptamine receptor 3B): TdgClinicalTrial
- OPRD1 (opioid receptor delta 1): TdgClinicalTrial
- OPRK1 (opioid receptor kappa 1): TdgClinicalTrial
- OPRM1 (opioid receptor mu 1): TdgClinicalTrial
